Organism: Drosophila melanogaster
Source: Alliance of Genome Resources curated wild-type expression

Genes expressed here (6):
- par-6 (par-6): (pupal stage, immunohistochemistry) PMID:12900452
- crb (crumbs): (adult stage, immunohistochemistry) PMID:18177979; (pupal stage, immunohistochemistry) PMID:12900452
- veli (veli): (adult stage, immunohistochemistry) PMID:18177979
- Patj (patj): (pupal stage, immunohistochemistry) PMID:12900452
- sdt (stardust): (pupal stage, immunohistochemistry) PMID:12900452; (adult stage, immunohistochemistry) PMID:17603117; 1 more
- aPKC (atypical protein kinase C): (pupal stage, immunohistochemistry) PMID:12900452

Structure: eye photoreceptor cell stalk
Apically located membrane that supports the eye photoreceptor rhabdomere.
Identifier: FBbt:00005883
Parent terms: is a cell component; part of eye photoreceptor cell
Child terms with annotated genes: photoreceptor cell R1 stalk (1); photoreceptor cell R2 stalk (1); photoreceptor cell R3 stalk (1); photoreceptor cell R4 stalk (1); photoreceptor cell R5 stalk (1); photoreceptor cell R6 stalk (1); photoreceptor cell R7 stalk (1)
